PMC5310278-12864 2016 3260 MOESM2 ESM.xls-GSE42568 UP 20160519 Edited t-Unnamed 4
Homo sapiens, Enrichr library Rummagene signatures

Study: PMC5310278, GSE42568
Set type: gene sets mined from supplementary tables of open-access papers
Resource: https://rummagene.com/

Labelled up (1374):
AADAC, AASS, ABCA1, ABCA5, ABCA6, ABCA8, ABCC6, ABCC9, ABCD2, ABHD14A, ABHD5, ABHD6, ABI3BP, ABLIM1, ABLIM3, ACAA2, ACACB, ACADL, ACADM, ACADS, ACAT1, ACO1, ACO2, ACOX1, ACSL1,
ACSL4, ACSL5, ACTR1A, ACYP2, ADA, ADAMTS1, ADAMTS2, ADAMTS3, ADAMTS5, ADAMTS9, ADAMTSL3, ADD3, ADGRA2, ADGRF5, ADGRG2, ADGRL2, ADGRL4, ADH1A, ADH1B, ADH1C, ADH5, ADI1, ADIPOQ, ADK, ADM,
ADRA2A, ADRB1, ADRB2, AGPAT2, AGPS, AGTPBP1, AGTR1, AHNAK, AIF1, AK2, AKAP11, AKAP12, AKAP7, AKR1B1, AKR1C1, AKR1C2, AKR1C3, AKR1C4, AKT3, ALAD, ALDH1A1, ALDH1A2, ALDH1L1, ALDH2, ALDH3A2,
ALDH4A1, ALDH5A1, ALDH6A1, ALDH9A1, ALDOC, ALG9, ALPK3, AMOTL2, ANAPC10, ANGPT1, ANGPTL2, ANGPTL4, ANK2, ANKRD40, ANKRD46, ANP32E, ANXA1, ANXA2, ANXA2P2, ANXA3, ANXA5, ANXA6, AOC3, AOX1, APBB1IP,
APIP, APOB, APOD, APOL6, APOLD1, AQP7, AQP7B, AQP7P3, ARG2, ARHGAP10, ARHGAP24, ARHGAP28, ARHGAP5, ARHGAP6, ARHGEF4, ARHGEF6, ARID5B, ARL2, ARL5A, ARMCX1, ASAH1, ASPA, ASPH, ASS1, ATF3,
ATP11B, ATP1A2, ATP2B4, ATP5MC3, ATP5MG, ATP5MGL, ATP5PB, ATP5PO, ATP6V1E1, ATP8B4, AUH, AVEN, AVPI1, AXL, AZI2, B4GALT6, BAG2, BAG4, BANK1, BBS7, BCAP29, BCAT1, BCHE, BCKDHB, BCL2L13,
BCL2L2, BCL6, BDH2, BHMT2, BICC1, BIN1, BMP2, BMPER, BMPR1A, BMPR2, BNIP2, BNIP3, BNIP3L, BOK, BPNT2, BRAF, BST1, BTD, BTG3, C1QA, C1QB, C1QTNF1, C3AR1, C5AR1, C6,
C7, CA3, CA4, CAB39L, CACNA2D1, CALB2, CALCRL, CALM1, CAMK1, CAMK2D, CANX, CAPN6, CAPZA2, CASP4, CASP5, CASQ2, CAST, CAT, CAV1, CAV2, CAVIN1, CAVIN2, CAVIN3, CCDC28A, CCDC69,
CCDC92, CCL18, CCL2, CCL3, CCL3L1, CCL3L3, CCL4, CCL4L1, CCL4L2, CCL8, CCN1, CCN5, CCND2, CCNG1, CCNH, CCPG1, CD14, CD163, CD164, CD200, CD209, CD248, CD28, CD302, CD34,
CD36, CD69, CD93, CD99, CDC16, CDC37L1, CDC42EP2, CDC73, CDH5, CDKN1C, CDKN2A, CDKN2B, CDKN2C, CDO1, CDON, CEBPA, CEBPD, CEBPG, CEP63, CEP68, CERT1, CES1, CES1P1, CFD, CFH,
CFLAR, CGRRF1, CH25H, CHCHD3, CHEK1, CHL1, CHMP2B, CHRDL1, CHST7, CIB2, CIDEA, CIDEC, CITED2, CKB, CKMT2, CLCN4, CLDN11, CLDN5, CLDND1, CLEC10A, CLEC3B, CLIC4, CLIC5, CLN5, CLU,
CMA1, CNBP, CNKSR2, COBLL1, COL14A1, COL15A1, COL4A1, COL4A2, COL6A1, COLEC11, COLEC12, COMMD10, COPG2, COPS2, COPS4, COPS8, COPZ2, CORO1C, CORO2B, COX7A1, COX7C, CPA3, CPE, CPEB1, CPM,
CPS1, CPVL, CR1, CR1L, CRADD, CREB5, CREBL2, CREG1, CREM, CRIM1, CRIPT, CRTAP, CRY2, CRYAB, CRYL1, CRYZL1, CS, CSDE1, CSF1R, CSN1S1, CSPG4, CSRP2, CSTA, CTH, CTNNAL1,
CTSC, CTSG, CTSS, CUL5, CUTC, CXCL1, CXCL12, CXCL14, CXCL2, CXCL3, CYB5B, CYB5R3, CYB5R4, CYBRD1, CYP26B1, CYP2U1, CYP39A1, CYRIA, CZIB, DAAM1, DAAM2, DAB2, DAPK2, DBI, DBT,
DCBLD2, DCN, DCTD, DCTN6, DCUN1D4, DDHD2, DDR2, DDT, DDTL, DDX6, DECR1, DEFB1, DENND2A, DENND4C, DEPP1, DHDDS, DHRS3, DHRS7B, DHRS9, DIAPH2, DIP2C, DIPK1A, DIXDC1, DLAT, DLC1,
DLD, DMAC2L, DMD, DNAJB4, DNAJB9, DNAJC15, DNAJC8, DNASE1L3, DOCK6, DPP4, DPT, DPYD, DPYSL2, DTWD1, DUSP14, DUSP22, DUSP3, DUSP6, DYNC2H1, EBF2, ECH1, ECHDC1, ECHDC3, ECHS1, ECM2,
EDNRB, EEA1, EEF1A1, EEF1A1P5, EFEMP1, EFEMP2, EFNA5, EGFL6, EGFR, EGR1, EGR2, EGR3, EHBP1, EHD2, EHHADH, EIF1, EIF1B, EIF2B3, EIF4EBP2, EIF5, ELAC1, ELL2, EMCN, EMILIN2, EML1,
EMP1, EMP3, EMX2, ENPEP, ENPP2, EPAS1, EPB41L1, EPB41L2, EPB41L3, EPB41L4B, EPB42, EPHA3, EPHX1, EPM2A, EPS15, EPS8, ERCC8, ERG, ESD, ETFA, ETFB, ETFDH, EVI5, EXOC5, F10,
F13A1, F3, F8, FABP4, FADS1, FADS3, FAM107A, FAM76A, FASN, FAT4, FBLN1, FBLN2, FBLN5, FBN1, FBXL5, FBXW7, FCER1A, FCGR2A, FCGR2B, FCGR2C, FDFT1, FDX1, FEZ1, FEZ2, FGD2,
FGF1, FGF13, FGF2, FGFR1, FGL2, FHL1, FKBP5, FLI1, FLRT2, FMNL2, FMO1, FMO2, FMO3, FMOD, FNDC3B, FNDC4, FNTA, FOLR2, FOLR3, FOS, FOSB, FOXN2, FRMD4A, FST, FSTL1,
FTL, FXYD1, FXYD6, FXYD6P3, FYN, FZD4, G0S2, GAB2, GAB4, GABARAPL1, GABARAPL3, GABRE, GALNT12, GALT, GAS1, GAS7, GATA6, GATD3, GBE1, GCLC, GCLM, GDF10, GDPD5, GEM, GFPT2,
GHITM, GHR, GIMAP4, GIMAP5, GIMAP6, GIPC2, GLIPR1, GLRB, GLRX, GLUD1, GLUD2, GLUL, GLYAT, GMFG, GNAI1, GNAL, GNAQ, GNG11, GOLGA4, GPC3, GPC6, GPD1, GPI, GPRASP1, GPX1,
GPX3, GPX4, GRK3, GRK5, GSDME, GSN, GSPT2, GSTM1, GSTM4, GSTM5, GSTP1, GTF2E2, GTF2H1, GTPBP8, GUCY1A2, GULP1, GYPC, GYS2, HABP4, HACD1, HACD2, HADH, HADHA, HAS1, HAS2,
HBB, HBD, HBEGF, HBP1, HBS1L, HDDC2, HEBP2, HGF, HIBADH, HIBCH, HIGD1A, HIGD1B, HIKESHI, HK2, HLF, HNMT, HOXA10, HOXA3, HOXA5, HOXA7, HOXB7, HP, HPGD, HPR, HRH1,
HSD11B1, HSDL2, HSPA12A, HSPB2, HSPB6, HSPB7, HSPB8, HTR2B, ICAM2, ID1, ID4, IDH1, IDH3A, IFNAR1, IFNGR1, IFRD1, IGF1, IGFBP6, IL10RA, IL10RB, IL11RA, IL15RA, IL1R1, IL1R2, IL6,
IL6R, IRAG2, IRAK3, IRF8, IRS1, IRS2, ITCH, ITFG1, ITGA7, ITGAE, ITGB1, ITGB1BP1, ITIH5, ITM2A, ITSN1, JAK1, JAM2, JHY, JRKL, JUN, KCNA2, KCNAB1, KCNB1, KCNIP2, KCNJ5,
KCNJ8, KCTD12, KCTD9, KIF1B, KIRREL1, KL, KLF11, KLF15, KLF2, KLF4, KLF9, KLHL20, KLHL21, KPNA3, KPNA4, LACTB2, LAIR1, LAIR2, LAMA2, LAMA4, LAMB1, LAMC1, LAMP2, LARP6, LDAH,
LDB2, LDHB, LEP, LEPR, LEPROT, LETMD1, LGALS1, LGMN, LGR4, LHCGR, LHFPL6, LIFR, LILRA1, LILRA2, LILRA3, LILRA4, LILRA6, LILRB1, LILRB2, LILRB5, LIMA1, LIMS1, LIPA, LIPE, LIPT1,
LMBRD1, LMO2, LMOD1, LNPEP, LONRF1, LONRF3, LOX, LPIN1, LPL, LRP1, LRP1B, LRRN3, LSM6, LTBP4, LY96, MAB21L1, MAF, MAFF, MAGI2, MAN1A1, MAN1A2, MAN1C1, MAN2A2, MANEA, MAOA,
MAOB, MAP1B, MAP1LC3B, MAP1LC3B2, MAP2K1, MAP3K20, MAP3K5, MAP3K8, MAP4, MAPK10, MAPRE1, MARCHF2, MARCO, MARK1, MASP1, MAST4, MATN2, MBD2, MBIP, MBNL1, MBNL2, MBNL3, MCAM, MCCC1, MCL1,
MCTP1, MDFIC, MDH1, ME1, ME3, MECR, MED28, MEF2C, MEIS1, MEIS2, MEOX1, MEOX2, MEST, MET, METAP2, METTL5, MFAP4, MFAP5, MGLL, MGST3, MID2, MITF, MLX, MLXIPL, MLYCD,
MMD, MME, MMP19, MMP28, MMRN2, MNDA, MOCS1, MOCS2, MORF4L1, MPDZ, MPP1, MPPED2, MRAS, MRPL19, MRPL2, MRPL46, MRPS15, MRPS6, MS4A4A, MS4A4E, MS4A6A, MS4A6E, MSRA, MSRB2, MSX1,
MT1X, MT2A, MTHFD1, MTMR10, MXRA7, MYCBP2, MYCT1, MYH1, MYL9, MYO1C, MYOC, MYOM1, NAALAD2, NAALADL1, NAB1, NAV3, NCF2, NCF4, NCK1, NCOA4, NDFIP1, NDN, NDRG1, NDRG2, NDUFA6,
NDUFAF1, NDUFB5, NDUFS1, NDUFS4, NECTIN3, NEK7, NFE2L2, NFIB, NFIL3, NHLRC2, NID2, NINJ2, NIPSNAP2, NIPSNAP3A, NIPSNAP3B, NLGN1, NMB, NMT2, NNAT, NNMT, NNT, NOVA1, NPR1, NPR2, NPR3,
NPY5R, NQO1, NQO2, NR1H3, NR3C1, NR3C2, NR4A3, NRBF2, NRN1, NRP1, NT5E, NTAN1, NTRK2, NTRK3, NUBPL, NUDT6, NUDT7, ODC1, OGFRL1, OGN, OLFML1, OLFML3, OMD, OPA1, OPTN,
OSBPL1A, OSGIN2, OSR2, OSTM1, OXCT1, P2RY14, PALM, PALMD, PARVA, PC, PCCA, PCDH9, PCK1, PCOLCE2, PCSK5, PCYOX1, PDE11A, PDE1A, PDE2A, PDE3A, PDE3B, PDE4DIP, PDE7B, PDE8A, PDE8B,
PDGFD, PDGFRA, PDGFRL, PDHA1, PDK2, PDK4, PDXK, PDZD2, PDZRN3, PECAM1, PECR, PELI2, PELO, PEMT, PENK, PEPD, PER1, PER3, PEX19, PFKFB1, PFKFB3, PGD, PGM1, PGM5, PGRMC1,
PGRMC2, PHACTR2, PHF10, PHGDH, PHKA2, PHLDA3, PHLDB1, PHYH, PIAS2, PIGP, PIK3CA, PIK3CG, PIK3R1, PIM1, PINK1, PIR, PJA1, PKD2, PKIG, PLA2G2A, PLA2G4A, PLA2G5, PLAGL1, PLCL2, PLD1,
PLEKHG6, PLN, PLOD2, PLP1, PLPP1, PLPP3, PLS3, PLSCR4, PLTP, PMP22, PNPLA2, PNRC1, POLI, POLR2E, POLR2L, POMP, POP5, POPDC3, PPA1, PPARA, PPARG, PPARGC1A, PPID, PPM1A, PPM1B,
PPP1CB, PPP1R15A, PPP1R16B, PPP1R1A, PPP2R1B, PPP2R5A, PPP3CB, PPP6C, PRDX3, PRDX6, PRELP, PRG4, PRKAR2B, PRKCA, PRKD1, PRKD3, PRNP, PROCR, PROS1, PRPF18, PRR5, PRRG1, PRRG3, PSAT1, PSIP1,
PSMA2, PSME3, PTCD2, PTCH1, PTEN, PTGDS, PTGER3, PTGER4, PTGFR, PTGIS, PTGS2, PTPN11, PTPN14, PTPN21, PTPN4, PTPRG, PTPRM, PTX3, PYGL, PYGM, PYHIN1, QDPR, QKI, QTMAN, RAB11FIP2,
RAB1A, RAB32, RAB6B, RAB8B, RABGAP1L, RAD23B, RAP1A, RAP2A, RARRES2, RASA1, RASA3, RASSF3, RASSF4, RBM7, RBMS2, RBMS3, RBP4, RBPMS, RCBTB2, RCL1, RDH5, RDX, RECK, RELN, RETSAT,
REV3L, REXO2, RFTN1, RFX2, RGL1, RGN, RGS17, RGS2, RGS3, RHOA, RHOBTB3, RHOQ, RIDA, RIOK3, RNASE1, RNASE4, RND3, RNF11, RNF125, RNF13, RNF130, RNF14, RNF141, RNF41, ROBO1,
ROBO4, ROCK1, ROCK2, RORA, RPL23, RPLP2, RPP30, RPS20, RPS27L, RPS6KA3, RRAGC, RRAGD, RRAS, RRAS2, RSL1D1, RTN3, RUNX1T1, RWDD1, RXRA, S100A1, S100A10, S100A4, S100A6, S100B, SAA4,
SAMD4A, SAMHD1, SAP18, SAR1A, SART1, SASH1, SATB1, SAV1, SCD, SCP2, SDC2, SDCBP, SDHAF3, SDHB, SDHD, SEC14L1, SEC23A, SEC63, SELENOT, SEMA3A, SEMA3G, SEMA6D, SEPTIN11, SEPTIN4, SEPTIN8,
SERINC1, SERPINF1, SERPING1, SFRP1, SGCB, SGCD, SGCE, SGCG, SGK2, SGPP1, SH2B3, SH3BP5, SH3GLB1, SHC3, SHMT1, SHOX2, SIDT2, SIM1, SIRPA, SIRT1, SKAP2, SLC16A1, SLC16A2, SLC16A7, SLC19A3,
SLC1A3, SLC22A3, SLC25A1, SLC25A16, SLC25A20, SLC2A14, SLC2A3, SLC30A4, SLC31A2, SLC35C1, SLC4A4, SLC5A3, SLC66A3, SLC7A10, SLC9A6, SLIT2, SLIT3, SMAD6, SMAD9, SMARCA2, SNCA, SNCG, SNED1, SNN, SNRK,
SNTA1, SNTB1, SNTB2, SNX1, SNX10, SNX2, SNX3, SNX5, SOCS2, SOCS5, SOD2, SOD3, SORBS1, SORT1, SP100, SPARC, SPARCL1, SPART, SPON1, SPRY1, SPRY2, SPSB1, SPTBN1, SRPX, SRPX2,
SRR, SSB, SSPN, ST13, ST13P4, ST13P5, ST3GAL6, STAB1, STARD13, STAT5A, STAT5B, STAU2, STEAP1, STEAP1B, STK17B, STOM, STON1, STON1-GTF2A1L, STX11, STX12, STX7, STX8, STXBP1, STXBP6, SUB1,
SUCLA2, SUCLG1, SUCLG2, SVEP1, SWAP70, SYDE1, SYN2, SYNE1, SYNPO, SYNPO2, TACC1, TAF9, TANK, TBC1D2B, TBC1D4, TBX5, TCEA2, TCEAL9, TCF4, TCF7L1, TCF7L2, TEAD1, TEF, TEK, TF,
TFE3, TFPI, TFPI2, TGDS, TGFBR2, TGFBR3, THBD, THBS1, THBS4, THRB, THYN1, TIMP3, TIMP4, TIPARP, TK2, TKT, TLE1, TLN1, TLN2, TLR3, TLR4, TM7SF2, TMBIM1, TMED5, TMEM100,
TMEM126B, TMEM135, TMEM140, TMEM47, TMEM53, TMOD1, TNFAIP8, TNFRSF21, TNFSF8, TNIP1, TNMD, TNN, TNNT3, TNS1, TNS2, TNS3, TNXA, TNXB, TOR1AIP1, TPPP, TPST1, TPST2, TPT1, TPT1P8, TRDN,
TRHDE, TRIM2, TRIM68, TRIOBP, TSPAN3, TSPAN4, TSPAN6, TSPAN7, TSPAN8, TST, TTLL7, TUBB2A, TUBB6, TWIST1, TXNIP, TXNL1, TYRO3, TYROBP, UBA2, UBE2D1, UBE2E3, UBE2G1, UBE3B, UBL3, UCHL1,
UCHL3, UGP2, UQCRC2, UQCRFS1, UQCRFS1P1, USP15, USP25, USP53, UST, UTRN, UVRAG, VAMP3, VAMP4, VAMP5, VEGFB, VEGFC, VEGFD, VGLL3, VIM, VLDLR, VPS53, VSIG4, VTI1B, VWF, WASF3,
WASHC3, WASHC4, WBP4, WNT11, WTAP, WWC2, YAP1, YIPF5, YPEL5, ZBTB16, ZBTB24, ZDHHC3, ZDHHC4, ZFAND1, ZFAND5, ZFHX4, ZFP36, ZFP36L2, ZFPM2, ZFYVE21, ZMYM6, ZNF22, ZNF277, ZNF423
